Relations of Homo sapiens HIF1A-AS2 in curated interaction databases, through Pathway Commons

HIF1A-AS2 interacts with HIF1A (BioGRID) [PMID 14744852]; RUNX3 (BioGRID) [PMID 29417297].